fgfr
Homo sapiens, Harmonizome dataset GeneRIF Biological Term Annotations

Combining with a fibroblast growth factor and transmitting the signal across the plasma membrane to initiate a change in cell activity. (Gene Ontology, GO_0005007)

Set type: biological term
Association: gene-biological term associations from literature-supported statements describing functions of genes
Measurement: association by literature curation

Genes (30):
SPRY2, ANOS1, FGFR3, IRF6, EGFR, KL, SHC1, FGF2, PPP2R2A, IL17RD, CXCR2, NCAM1, FGFR2, KLB, FGFBP3, FGFR4, FGF23, FGF10, GDNF, TCIM, EPS8, FGFR1, FGF19, FGF21, FGF1,
FLRT1, POR, STAT3, VDR, EPHA4
